Organism: Homo sapiens
Source: DSigDB
Evidence: ChEMBL activity

Targets (2):
- CYP1A2 (cytochrome P450 family 1 subfamily A member 2): AC50 501.19 nM
- CYP2C19 (cytochrome P450 family 2 subfamily C member 19): AC50 7943.28 nM; Potency 7943.3 nM

Compound: SC-560
